# regulation of interleukin-1 production

Organism: Mus musculus
Source: Gene Ontology annotations
Aspect: biological process
Evidence codes: IMP mutant phenotype

Any process that modulates the frequency, rate, or extent of interleukin-1 production.

Genes annotated directly (1):
- Anxa1 (annexin A1): involved in, IMP PMID:12475898

Further genes annotated to more specific terms (124):
Acp5 Ager Aim2 Apoa1 App Aqp4 Arg2 Arrb2 Calca Camp Casp1 Casp4 Casp8 Ccl19 Ccl20 Ccl3 Ccn1 Ccr5 Ccr7 Cd36 Ceacam1 Chrna7 Clec7a Cptp Cx3cl1
Cx3cr1 Egr1 Elf4 Errfi1 F2r F2rl1 Ffar1 Ffar4 Foxp1 Fzd5 Gas6 Gbp5 Gdnf Ghrl Ghsr Git1 Gltpd2 Gsdma3 Gsdmd Gstp1 Gstp2 Gstp3 Havcr2 Hdac1 Hdac2
Hdac3 Hk1 Hmgb1 Hspb1 Ifi207 Ifnar1 Ifng Igf1 Ighd Il16 Il17a Il1r2 Il6 Inava Isl1 Jak2 Lgals9 Lilra5 Lpl Malt1 Mefv Myd88 Naip5 Nek7 Nlrc3
Nlrc4 Nlrp10 Nlrp12 Nlrp1a Nlrp1b Nlrp3 Nlrp6 Nod1 Nod2 Nr1h4 P2rx7 Panx1 Panx2 Panx3 Pml Ptger2 Ptger4 Pycard Rad21 Rela Ripk2 S100a13 S1pr3 Serpinb1a Serpinb1b
Serpinb1c Serpinb3a Serpinb3b Serpinb3c Serpinb3d Siglech Sirpa Smad3 Spag11a Sphk1 Stat3 Stmp1 Tlr2 Tlr4 Tlr6 Tlr8 Tmed10 Tnf Tnfaip3 Trem2 Tyrobp Usp50 Wnt5a Zc3h12a

Identifier: GO:0032652
Synonyms: regulation of IL-1 production
Parent terms: is a regulation of cytokine production
Regulates: regulates interleukin-1 production
Child terms with annotated genes: regulation of interleukin-1 alpha production (14); regulation of interleukin-1 beta production (102); negative regulation of interleukin-1 production (46); positive regulation of interleukin-1 production (74)
